# vesicle docking (GO:0048278)

Organism: Caenorhabditis elegans
Source: WormEnrichr library GO Biological Process AutoRIF
Set type: genes linked to the term through PubMed papers that mention both

Genes (19):
nsf-1, snpn-1, hal-3, snt-1, unc-31, ric-4, unc-13, tom-1, rab-7, unc-64, B0280.11, vps-33.1, rab-5, rab-3, ykt-6, vps-33.2, sand-1, unc-18, unc-10
